# CENP-A containing nucleosome binding

Organism: Candida albicans SC5314
Source: Gene Ontology annotations
Aspect: molecular function
Evidence codes: IDA direct assay

Binding to a centromere-specific nucleosome, a form of nucleosome located only at the centromere, in which the histone H3 is replaced by the variant form CENP-A (sometimes known as CenH3).

Genes annotated directly (1):
- SCM3: enables, IDA PMID:33514624

Identifier: GO:0097030
Parent terms: is a nucleosome binding
